Disease: autosomal dominant tubulointerstitial kidney disease 5
Species: Mus musculus
Database: Alliance of Genome Resources disease annotations
Description: An autosomal dominant tubulointerstitial kidney disease characterized by the onset of progressive chronic renal disease in the first decades of life that has material basis in heterozygous mutation in the SEC61A1 gene on chromosome 3q21.
Identifier: DOID:0061120
Synonyms: ADTKD5; familial juvenile hyperuricemic nephropathy 4; HNFJ4; HYPERURICEMIC NEPHROPATHY, FAMILIAL JUVENILE TYPE 4
Parent terms: is a autosomal dominant tubulointerstitial kidney disease
Evidence codes: IEA electronic annotation

Associated genes (1):
- Sec61a1 (SEC61 translocon subunit alpha 1): implicated via orthology, IEA based on SEC61A1 (Hsa)
